Melanin-concentrating hormone receptor 1 (MCHR1)
Therapeutic Target Database, clinical trial target

Gene: MCHR1
Synonyms: Somatostatinreceptor-like protein; Somatostatin receptor-like protein; SLC1; SLC-1; Melanin-concentrating hormone receptor subtype 1; MCHR-1; MCHR; MCH1R; MCH-R1; MCH-1R; MCH(1) receptor; MCH receptor1; MCH receptor 1; GPR24; G-protein coupled receptor 24; G protein coupled receptor 24
Class: GPCR rhodopsin
Function: Receptor for melanin-concentrating hormone, coupled to both G proteins that inhibit adenylyl cyclase and G proteins that activate phosphoinositide hydrolysis.

Drugs by highest clinical status
Phase 1: BMS-830216 (antagonist); AZD1979 (modulator)
Patented: PMID25522065-Compound-27 (antagonist); PMID25522065-Compound-29 (antagonist); PMID25522065-Compound-34 (antagonist); PMID25522065-Compound-39 (antagonist); PMID25522065-Compound-40 (antagonist); PMID25522065-Compound-11 (antagonist); PMID25522065-Compound-50 (antagonist); PMID25522065-Compound-12 (antagonist); PMID25522065-Compound-2 (antagonist); PMID25522065-Compound-8 (antagonist); PMID25522065-Compound-9 (antagonist); PMID25522065-Compound-5 (antagonist); PMID25522065-Compound-44 (antagonist); PMID25522065-Compound-36 (antagonist); PMID25522065-Compound-46 (antagonist); PMID25522065-Compound-33 (antagonist); PMID25522065-Compound-31 (antagonist); PMID25522065-Compound-3 (antagonist); PMID25522065-Compound-18 (antagonist); PMID25522065-Compound-47 (antagonist); PMID25522065-Compound-21 (antagonist); PMID25522065-Compound-13 (antagonist); PMID25522065-Compound-41 (antagonist); PMID25522065-Compound-23 (antagonist); PMID25522065-Compound-14 (antagonist); PMID25522065-Compound-42 (antagonist); PMID25522065-Compound-4 (antagonist); PMID25522065-Compound-37 (antagonist); PMID25522065-Compound-19 (antagonist); PMID25522065-Compound-10 (antagonist); PMID25522065-Compound-28 (antagonist); PMID25522065-Compound-7 (antagonist); PMID25522065-Compound-16 (antagonist); PMID25522065-Compound-48 (antagonist); PMID25522065-Compound-17 (antagonist); PMID25522065-Compound-49 (antagonist); PMID25522065-Compound-15 (antagonist); PMID25522065-Compound-51 (antagonist); PMID25522065-Compound-6 (antagonist); PMID25522065-Compound-25 (antagonist); PMID25522065-Compound-35 (antagonist); PMID25522065-Compound-38 (antagonist); PMID25522065-Compound-24 (antagonist); PMID25522065-Compound-45 (antagonist); PMID25522065-Compound-43 (antagonist); PMID25522065-Compound-22 (antagonist); PMID25522065-Compound-26 (antagonist); PMID25522065-Compound-32 (antagonist); PMID25522065-Compound-30 (antagonist); PMID25522065-Compound-20 (antagonist)
Discontinued in Phase 1: NGD-4715 (antagonist); AMG 076 (antagonist)
Preclinical: SNAP-7941 (antagonist); T-226293 (antagonist); T-226296 (antagonist)
Terminated: A-798 (antagonist); ALB-127158(a) (antagonist)
Investigative: 8-(2-Cyclopropyl-ethoxy)-quinolin-2-ylamine (inhibitor); 8-sec-Butoxy-quinolin-2-ylamine (inhibitor); 8-(2-Methyl-butoxy)-quinolin-2-ylamine (inhibitor); 8-Cyclobutylmethoxy-quinolin-2-ylamine (inhibitor); pyrrolidine MCHR1 antagonist 1 (antagonist); 8-(1-Methyl-butoxy)-quinolin-2-ylamine (inhibitor); ADS-102891 (inhibitor); 8-(2-Ethoxy-1-methyl-ethoxy)-quinolin-2-ylamine (inhibitor); 8-(1,3,3-Trimethyl-butoxy)-quinolin-2-ylamine (inhibitor); ADS-103214 (inhibitor); 8-Butoxy-quinolin-2-ylamine (inhibitor); Phenyl-N,N-bis(tosylmethyl)methanamine (inhibitor); C3 (agonist); 8-(1,2-Dimethyl-propoxy)-quinolin-2-ylamine (inhibitor); N-(1-benzylpiperidin-4-yl)-3,5-dimethoxybenzamide (inhibitor); tetralin_urea analogue (7o) (antagonist); A-224940 (inhibitor); 7-fluorochromone-2-carboxamide (antagonist); GNF-PF-1550 (inhibitor); ADS-103254 (inhibitor); 8-Pentyloxy-quinolin-2-ylamine (inhibitor); 8-Cyclopentylmethoxy-quinolin-2-ylamine (inhibitor); 2-phenyl-N,N-bis(o-tolylthiomethyl)ethanamine (inhibitor); 8-Cycloheptyloxy-quinolin-2-ylamine (inhibitor); 8-Isopropoxy-quinolin-2-ylamine (inhibitor); PMID17125263C17 (antagonist); N,N-bis(tosylmethyl)hexan-1-amine (inhibitor); N-(4-amino-2-propylquinolin-6-yl)cinnamamide (inhibitor); 4-arylphthalazin-1(2H)-3,4-Di-F (antagonist); 8-(3-Methoxy-3-methyl-butoxy)-quinolin-2-ylamine (inhibitor); SB-568849 (antagonist); PMID22490048C(R)-10h (antagonist); ADS-103168 (inhibitor); TPI-1361-17 (antagonist); 8-(2-Methyl-cyclohexyloxy)-quinolin-2-ylamine (inhibitor); 8-(2-Methoxy-1-methyl-ethoxy)-quinolin-2-ylamine (inhibitor); 8-Hexyloxy-quinolin-2-ylamine (inhibitor); 8-(3-Methyl-cyclohexyloxy)-quinolin-2-ylamine (inhibitor); ADS-103316 (inhibitor); 8-Cyclohexyloxy-quinolin-2-ylamine (inhibitor); ADS-103294 (inhibitor); ADS-103293 (inhibitor); 8-(4-Methyl-cyclohexyloxy)-quinolin-2-ylamine (inhibitor); 8-Propoxy-quinolin-2-ylamine (inhibitor); AZ13483342 (antagonist); GNF-PF-2322 (inhibitor); 8-(2-Ethyl-1-methyl-butoxy)-quinolin-2-ylamine (inhibitor); MQ1 (modulator (allosteric modulator)); [3H]SNAP-7941 (antagonist); 8-(3-Methyl-cyclopentyloxy)-quinolin-2-ylamine (inhibitor); 8-(3,3-Dimethyl-butoxy)-quinolin-2-ylamine (inhibitor); 8-(1-Ethyl-propoxy)-quinolin-2-ylamine (inhibitor); 8-(3,3,3-trifluoropropoxy)quinolin-2-amine (inhibitor); 8-(3-Methyl-butoxy)-quinolin-2-ylamine (inhibitor); GW803430 (antagonist); melanin-concentrating hormone (agonist); ADS-103274 (inhibitor); ATC0065 (antagonist); 8-Methoxy-quinolin-2-ylamine (inhibitor); AR-129330 (inhibitor)
Investigative: ADS-103253 (inhibitor)
